RZZ complex
Rattus norvegicus, Gene Ontology annotations

A kinetochore component required for both meiotic and mitotic spindle assembly checkpoints.

Identifier: GO:1990423
Synonyms: Rod-Zwilch-Zw10 complex
Parent terms: is a protein-containing complex; part of kinetochore
Aspect: cellular component
Evidence codes: IBA biological aspect of ancestor; IEA electronic annotation; ISO sequence orthology

Genes annotated directly (3):
- Zwilch (zwilch kinetochore protein): part of, IEA; IBA; ISO
- Zw10 (zw10 kinetochore protein): part of, IBA; IEA; ISO
- Kntc1 (kinetochore associated 1): part of, IBA; IEA; ISO
